Disease: ovarian germ cell cancer
Species: Drosophila melanogaster
Database: Alliance of Genome Resources disease annotations
Description: An ovarian cancer that originates in the germ (egg) cells of the ovary.
Identifier: DOID:2156
Synonyms: germ cell neoplasm of ovary; germ cell tumor of ovary
Parent terms: is a ovarian cancer; is a germ cell cancer
Evidence codes: IEA electronic annotation

Associated genes (2):
- salr (spalt-related): marker via orthology, IEA based on SALL4 (Hsa)
- salm (spalt major): marker via orthology, IEA based on SALL4 (Hsa)
